GO term: chondrocyte development
Species: Macaca mulatta
Database: Gene Ontology annotations
Description: The process whose specific outcome is the progression of a chondrocyte over time, from its commitment to its mature state. Chondrocyte development does not include the steps involved in committing a chondroblast to a chondrocyte fate.
Identifier: GO:0002063
Parent terms: is a cell development; part of chondrocyte differentiation
Child terms with annotated genes: chondrocyte hypertrophy (2); chondrocyte development involved in endochondral bone morphogenesis (2)
Aspect: biological process
Evidence codes: IBA biological aspect of ancestor; IEA electronic annotation; ISS sequence or structural similarity

Genes annotated directly (6):
- BMPR1B (bone morphogenetic protein receptor type 1B): involved in, ISS
- BMPR2 (bone morphogenetic protein receptor type 2): involved in, IEA
- BPNT2 (3'(2'), 5'-bisphosphate nucleotidase 2): involved in, IBA
- RARG (retinoic acid receptor gamma): involved in, IEA
- SULF1 (sulfatase 1): involved in, ISS; IEA
- SULF2 (sulfatase 2): involved in, IEA

Further genes annotated to more specific terms (1):
- SOX9 (SRY-box transcription factor 9)
